Gene set: KCNC4 IDG ionchannel ARCHS4 coexpression
Species: Homo sapiens
Database: Enrichr library ARCHS4 IDG Coexp
Set type: genes whose expression correlates most with the named gene across public RNA-seq samples
Resource: http://amp.pharm.mssm.edu/archs4

Genes (299):
RP11-124L9.2, SPTLC3, TTR, FTO, RP11-646I6.3, N4BP2L2, TRAPPC3L, DISP2, POGZ, SFT2D2, ZNF37BP, TMEM182, SULT1B1, PAK3, EML6, UTS2B, CMSS1, TTC39A, NAA20, RP11-9J18.1, RP11-307A17.2, STK33, GADL1, EFCAB12, SSR4,
KCNB1, C4BPB, LHFPL5, IGFL4, SLC35E3, SZT2, ASTN2, ZC3H11D, GTF2IRD2, GLIPR1L2, OLA1P3, AL023806.1, PIGP, PDP2, INO80C, ANKLE1, RFX2, EXOSC6, STARD9, BMS1P17, CLN5, B4GALNT2, CSTPP1, OR11A1, ZNF37A,
WDPCP, FBXO15, MORC4, KIAA1328, TMED4, AAK1, ROCK1P1, HEPACAM2, FAM47E, HELB, TMEM212, CPQ, TMEM192, RASEF, EFCAB6, CYB5R5, C2orf81, KSR2, ASB3, FAM241A, FBXL20, RP11-455G16.1, PARP15, PA2G4P2, HFM1,
AP002962.1, SPATA6L, RP5-1000K24.2, CCDC125, RP11-536C10.3, FAR2P2, PTGR2, HTN3, LCLAT1, DYNAP, TM4SF4, RPAP2, XKR9, ADAMTSL3, ZBTB8B, HTN1, WFDC1, KIR3DX1, DMAC2L, PPFIBP2, FRRS1L, RNF115, ANKRD36BP2, RP11-74D7.1, CATSPER2,
MTRFR, PATE4, CA5A, TMEM213, FYB2, CTC-281F24.3, RP1-76C18.1, RP11-308D16.2, RP11-74M13.4, ALPK1, GPR137C, NPAP1, FAM221A, THNSL2, ZNF445, ZNF562, TOGARAM2, FRK, ARFGEF3, MAS1, AKR1B15, PXMP4, CH17-64J14.4, TFAP4, ZNF667,
REXO1L1P, CECR7, MPV17L, KCNK3, CYP46A1, NKX2-2, ANKRD20A3P, KLF8, TTC7B, RP11-10O17.1, KIF6, BLOC1S6, ZSCAN30, TCAF2, SHISA9, AGBL4, FSIP2, CYSLTR1, XRCC2, NAPG, EFCAB3, DNM1P51, PCSK2, MRLN, ZNF382,
ATXN3, NPFFR1, CDKL5, CEP43, ARL10, CACNA1A, EPB41L4A, RP11-526A4.1, RGPD6, GSTO2, SLC22A25, CFAP69, RP11-574M7.1, ANKRD20A19P, CNKSR3, ERVW-1, CAPS2, ASPA, PGBD4, NOPCHAP1, TOR1AIP2, CTD-2554C21.2, MDM4, ADAM32, ZNF670-ZNF695,
HNRNPA1P54, RIN2, KCNV1, C2orf92, GALR1, INTU, PKD1L2, PCDHA4, UNC80, RP11-47I22.4, TEX35, PRPF39, TEX9, PTPRN2, OPRM1, ARL17A, AC156455.2, CFAP92, OR7D2, ZNF471, DELEC1, PPIAL4G, RP11-96J15.2, RP11-749H20.3, SCG5,
GNRHR2, SACK1F, PEAK1, RILPL1, LINC02898, KIAA2012, GPR155, AP4S1, GIPR, CYSTM1, ACOT11, CCDC144A, PCDHA10, AP005901.1, ALG11, TSPYL1, ZDHHC15, CCDC30, CACNA1C, APOL4, ACKR2, EPPIN, LDHAL6CP, CHGB, ANKRD20A5P,
GYG2P1, NXNL2, SLFN12L, RAD51D, ASB4, KCNE4, ZNF891, SSTR2, SLC14A2, ABHD18, POU5F2, GCG, LINC00680, FGF13, C4orf36, SLC35F3, ATP9B, MAST3, HLA-L, RP11-484L7.2, RP11-386I23.1, FAM135B, POTEC, MYLK3, ABCC9,
GPRASP3, AL136097.1, SRD5A1, WHAMMP3, MCF2L2, TIGD1, C12orf76, TPH2, GOLGA2P5, FAM228B, POLR2J3, MYORG, RNFT2, F2RL3, KCNK16, TTC34, GOLGA2P11, WTIP, FCRL5, ZNF519, DLEU1, KYNU, RGPD5, ATP10B, NEDD4,
CYB5R4, CCDC169, ZNF333, SHC4, RIMS2, NUDT9, FOXL2NB, HTRA4, MIPOL1, TMED6, DDHD1, HYKK, RP11-169L17.3, ZNF8, PUS7L, RP5-1063M23.3, AC008072.1, ODF2L, HCAR1, CPE, CDC42BPA, CADPS, ABCA9, TMC2
